Organism: Mus musculus
Source: miEAA, NPInter mature

microRNAs (3):
mmu-miR-29c-3p, mmu-miR-500-3p, mmu-miR-29b-3p

microRNA set: NONMMUG027449
